Chitin synthases (CHS)
Drosophila melanogaster, FlyBase gene groups

Identifier: FBgg0001314
Parent terms: subgroup of N-acetylglucosaminyltransferases (GLCNACT)

Members (2):
- kkv (krotzkopf verkehrt)
- Chs2 (Chitin synthase 2)
